KRT15 (Homo sapiens): relations recorded in MSigDB transcription factor motif sets

KRT15 has its expression controlled by GATA1; GATA6; JUN; MAZ; MYOG; TCF3; TP53.